# GLRDR

Organism: Caenorhabditis elegans
Source: Alliance of Genome Resources curated wild-type expression

Set of six cells that form a thin cylindrical sheet between pharynx and ring neuropile; no chemical synapses, but gap junctions with muscle arms and RME motor neurons

Genes expressed here (13):
- add-1 (Adducin-related protein 1;Class II aldolase/adducin N-terminal domain-containing protein): (Nematoda Life Stage, in situ reporter) PMID:22307086
- dig-1 (Mesocentin): (Nematoda Life Stage, in situ reporter) PMID:16887823
- dop-2 (Dopamine receptor 2): (Nematoda Life Stage, in situ reporter) PMID:33378642
- egl-6 (G-protein coupled receptors family 1 profile domain-containing protein): (Nematoda Life Stage, in situ reporter) PMID:18806786
- emb-9 (Collagen alpha-1(IV) chain): (Nematoda Life Stage, immunohistochemistry) PMID:9166416
- fbl-1 (Fibulin-1): (Nematoda Life Stage, in situ reporter) PMID:16120639
- let-2 (Collagen alpha-2(IV) chain): (Nematoda Life Stage, immunohistochemistry) PMID:9166416
- lgc-55 (Ligand-Gated ion Channel): (Nematoda Life Stage, in situ reporter) PMID:19574391
- mig-6 (Papilin): (Nematoda Life Stage, expression assay) PMID:19297413
- ncam-1 (NCAM (neural cell adhesion molecule) homolog): (Nematoda Life Stage, in situ reporter) PMID:19341471
- nep-2 (Neprilysin-2): (Nematoda Life Stage, in situ reporter) PMID:20929849
- snf-11 (Transporter): (Nematoda Life Stage, in situ reporter) PMID:27740909
- unc-46 (Lysosome-associated membrane glycoprotein 5): (Nematoda Life Stage, in situ reporter) PMID:27740909

Identifier: WBbt:0004785
Parent terms: is a GLR
